IRAK3 (Homo sapiens): relations recorded in curated interaction databases

IRAK3 interacts with ADH1B (BioGRID) [PMID 21988832]; ATP6V0B (IntAct/BioGRID) [PMID 21988832]; CD14 (IntAct/BioGRID) [PMID 21988832]; CD44 (BioGRID) [PMID 33961781]; CDCA5 (IntAct/BioGRID) [PMID 21988832]; COPB1 (IntAct/BioGRID) [PMID 21988832]; DPP8 (BioGRID) [PMID 33961781]; ECM1 (IntAct/BioGRID) [PMID 21988832]; FKBP5 (BioGRID) [PMID 33961781]; FOLR1 (IntAct/BioGRID) [PMID 21988832]; GSDMD (BioGRID) [PMID 32597834]; H2AC20 (IntAct/BioGRID) [PMID 32707033]; H2AZ1 (IntAct/BioGRID) [PMID 32707033]; HOXB7 (IntAct/BioGRID) [PMID 21988832]; HSP90AA1 (BioGRID) [PMID 22939624]; HSP90AB1 (IntAct) [PMID 22939624]; HSPB8 (BioGRID) [PMID 33961781]; IRAK1 (BIND/IntAct/BioGRID/HPRD) [PMID 10383454, 12138165, 19166926, 21903422]; IRAK2 (BIND/IntAct/BioGRID/HPRD) [PMID 10383454, 21903422]; IRAK4 (BioGRID) [PMID 21903422]; KRT18 (IntAct/BioGRID) [PMID 30021884]; KRT8 (IntAct/BioGRID) [PMID 30021884]; LDB1 (BioGRID) [PMID 21988832]; MYD88 (BIND/IntAct/BioGRID/HPRD) [PMID 10383454]; NONO (BioGRID) [PMID 21988832].
IRAK3 interacts with NQO2 (BioGRID) [PMID 36736316]; NR3C1 (BioGRID) [PMID 31182584]; NSA2 (BioGRID) [PMID 21988832]; NTRK3 (BioGRID) [PMID 21988832]; RNF152 (BioGRID) [PMID 31930677]; STAT3 (IntAct) [PMID 27150039]; TBK1 (BioGRID) [PMID 33961781]; TICAM2 (BIND/HPRD) [PMID 12721283]; TRAF6 (BIND/IntAct/BioGRID/HPRD) [PMID 10383454, 32296183].
IRAK3 is in a complex with IRAK1 (CORUM) [PMID 10383454].